Organism: Homo sapiens
Source: Harmonizome dataset GO Biological Process Annotations 2023
Set type: biological process
Association: gene-biological process associations from curated gene annotations
Measurement: association by literature curation

Genes (38):
ACVRL1 ADAMTS9 ADGRB1 AGTR2 ANGPT2 ANGPT4 APOE APOH ATP2B4 BMP10 CSNK2B DAB2IP DCN DLL4 DNAJA4 FGF2 GADD45A GDF2 HMGB1 JUP KRIT1 MECP2 MEF2C NOTCH1 NR2F2
NRG1 PPARG PTPRM RGCC SLIT2 SP100 STC1 SVBP SYNJ2BP TGFB1 THBS1 TNF VASH1

Gene list: negative regulation of endothelial cell migration
Any process that decreases the rate, frequency, or extent of the orderly movement of an endothelial cell into the extracellular matrix to form an endothelium. (Gene Ontology, GO_0010596)
Link: http://amigo.geneontology.org/amigo/term/GO_0010596
